Organism: Homo sapiens
Source: miEAA, miRWalk GO mature

microRNAs (12):
- hsa-miR-10a-5p
- hsa-miR-124-3p
- hsa-miR-141-3p
- hsa-miR-155-3p
- hsa-miR-16-5p
- hsa-miR-21-5p
- hsa-miR-24-3p
- hsa-miR-29a-3p
- hsa-miR-335-5p
- hsa-miR-375-3p
- hsa-miR-633
- hsa-miR-744-5p

microRNA set: GO0010936 negative regulation of macrophage cytokine production
